Gene set: poly(A) binding (GO:0008143)
Organism: Danio rerio
Source: FishEnrichr library GO Molecular Function 2018
Set type: genes annotated to a Gene Ontology molecular function

Genes (17):
- hnrnpdl (heterogeneous nuclear ribonucleoprotein D like)
- LOC100001363
- LOC100538123
- LOC101882892
- LOC101885828
- LOC103909472
- LOC108179151
- LOC559538 (uncharacterized LOC559538)
- pabpc1a (poly(A) binding protein, cytoplasmic 1a)
- pabpc1l (poly(A) binding protein, cytoplasmic 1-like)
- pabpc4 (poly(A) binding protein, cytoplasmic 4 (inducible form))
- rbms1a (RNA binding motif, single stranded interacting protein 1a)
- rbms2a (RNA binding motif, single stranded interacting protein 2a)
- rbms2b (RNA binding motif, single stranded interacting protein 2b)
- rbms3 (RNA binding motif, single stranded interacting protein)
- zc3h14 (zinc finger CCCH-type containing 14)
- zgc:171310 (zgc:171310)
